# PMC3011942__F1

Organism: Homo sapiens
Source: Harmonizome dataset PFOCR Pathway Figure Associations 2023
Set type: pathway

Phosphatidylinositol 3-kinase-Akt (PI3K-Akt) pathway becomes activated via stimulation of receptor tyrosine kinases (RTKs) and the assembly of receptor-PI3K complexes (Pathway Figure Optical Character Recognition, )

Genes (9):
- BAD (BCL2 associated agonist of cell death)
- CDC42 (cell division cycle 42)
- GSK3B (glycogen synthase kinase 3 beta)
- MDM2 (MDM2 proto-oncogene)
- MTOR (mechanistic target of rapamycin kinase)
- PDK1 (pyruvate dehydrogenase kinase 1)
- PDK2 (pyruvate dehydrogenase kinase 2)
- PTEN (phosphatase and tensin homolog)
- RAC1 (Rac family small GTPase 1)

Study: PMC3011942
Link: https://pfocr.wikipathways.org/figures/PMC3011942__F1.html
